# locomotory behavior

Organism: Caenorhabditis elegans
Source: Gene Ontology annotations
Aspect: biological process
Evidence codes: IEA electronic annotation; IGI genetic interaction; IMP mutant phenotype

The specific movement from place to place of an organism in response to external or internal stimuli. Locomotion of a whole organism in a manner dependent upon some combination of that organism's internal state and external conditions.

Genes annotated directly (19):
- snt-1 (C2 domain-containing protein;Synaptotagmin-1): involved in, IMP PMID:17321753; IEA
- vab-15 (Homeobox protein vab-15): involved in, IMP PMID:11333230
- pdfr-1 (Calcitonin receptor-like protein 1): involved in, IEA
- dyc-1 (Dystrophin-like protein 1): involved in, IMP PMID:18094057
- syd-2 (Liprin-alpha): involved in, IMP PMID:10517634
- flp-9 (KPSFVRF-amide 2): involved in, IMP PMID:11087928
- unc-98 (Zinc finger protein unc-98): involved in, IMP PMID:12808046
- fax-1 (Nuclear hormone receptor family member fax-1): involved in, IMP PMID:16183052
- dys-1 (Dystrophin;Dystrophin-1): involved in, IMP PMID:9933302
- lite-1 (High-energy light unresponsive protein 1): involved in, IMP PMID:18687026
- flp-1 (SQPNFLRF-amide): involved in, IMP PMID:9733518
- dop-3 (Dopamine receptor 3): involved in, IMP (part of response to food) PMID:26554819
- prmt-5 (Protein arginine N-methyltransferase 5): involved in, IMP (part of response to food) PMID:26554819
- myo-3 (Myosin-3): involved in, IMP PMID:2583106
- seb-3 (G_PROTEIN_RECEP_F2_4 domain-containing protein): involved in, IGI with che-2 PMID:22853648; IMP PMID:22853648
- dyb-1 (Dystrobrevin-1): involved in, IMP PMID:11243807
- unc-31 (Calcium-dependent secretion activator): involved in, IMP PMID:4366476; IMP PMID:8901627
- lnp-1 (Endoplasmic reticulum junction formation protein lunapark;Endoplasmic reticulum junction formation protein lunapark-1): involved in, IMP PMID:18279315
- unc-10 (Rab-3-interacting molecule unc-10): involved in, IMP PMID:4366476

Further genes annotated to more specific terms (20):
- acy-1 (adenylate cyclase)
- avr-14 (Ig-like domain-containing protein;Neurotransmitter-gated ion-channel ligand-binding domain-containing protein)
- avr-15 (Ig-like domain-containing protein;Neurotransmitter-gated ion-channel transmembrane domain-containing protein)
- bas-1 (Aromatic-L-amino-acid decarboxylase)
- eat-4 (Major facilitator superfamily (MFS) profile domain-containing protein;putative vesicular glutamate transporter eat-4)
- glc-1 (Glutamate-gated chloride channel alpha)
- glr-1 (Glutamate receptor 1)
- hpo-9 (BTB/POZ domain-containing protein 9)
- mak-1 (MAP kinase-activated protein kinase mak-1)
- mod-1 (Serotonin-gated chloride channel mod-1)
- nipa-1 (Magnesium transporter NIPA2)
- osm-5 (Intraflagellar transport protein 88 homolog)
- pdf-1 (Pigment dispersing factor homolog pdf-1)
- pdf-2 (Pigment dispersing factor homolog pdf-2)
- rab-28 (Ras-related protein Rab-28)
- rab-6.2 (Ras-related protein rab-6.2)
- sol-1 (Suppressor of lurcher protein 1)
- srx-43 (Serpentine receptor class X-43)
- unc-22 (Twitchin;non-specific serine/threonine protein kinase)
- unc-42 (Homeobox protein unc-42)

Identifier: GO:0007626
Synonyms: behavior via locomotion; locomotion in response to stimulus; locomotory behavioral response to stimulus; locomotory behaviour; locomotory behavioural response to stimulus
Parent terms: is a behavior
Child terms with annotated genes: adult locomotory behavior (8); larval locomotory behavior (1); locomotion involved in locomotory behavior (6); locomotory exploration behavior (8); locomotor rhythm (2)
